Organism: Homo sapiens
Source: Rat Genome Database disease ontology annotations
Evidence codes: EXP inferred from experiment

Genes annotated directly (1):
- GABRA5 (gamma-aminobutyric acid type A receptor subunit alpha5): EXP from CTD PMID:27231709

Disease: Social Communication Disorder
Persistent difficulties in the social uses of verbal and nonverbal communications. (DSM-V)
Identifier: DOID:9007072
Synonyms: Pragmatic Communication Disorder; Social Communication Disorders
Parent terms: is a communication disorder
